# HCP5

Organism: Homo sapiens
Source: miEAA, NPInter precursor

microRNAs (5):
hsa-mir-137, hsa-mir-181c, hsa-mir-206, hsa-mir-411, hsa-mir-6807
